# BIOCARTA_NFKB_PATHWAY

Organism: Mus musculus
Source: MSigDB 2026.2.Mm, BioCarta pathways

NF-kB Signaling Pathway. Nuclear factor kB (NF-kB) is a nuclear transcription factor that regulates expression of a large number of genes that are critical for the regulation of apoptosis, viral replication, tumorigenesis, inflammation, and various autoimmune diseases. The activation of NF-kB is thought to be part of a stress response as it is activated by a variety of stimuli that include growth factors, cytokines, lymphokines, UV, pharmacological agents, and stress. In its inactive form, NF-kB is sequestered in the cytoplasm, bound by members of the IkB family of inhibitor proteins, which include IkBa, IkBb, IkBg, and IkBe. The various stimuli that activate NF-kB cause phosphorylation of IkB, which is followed by its ubiquitination and subsequent degradation. This results in the exposure of the nuclear localization signals (NLS) on NF-kB subunits and the subsequent translocation of the molecule to the nucleus. In the nucleus, NF-kB binds with a consensus sequence (5'GGGACTTTCC-3') of various genes and thus activates their transcription. IkB proteins are phosphorylated by IkB kinase complex consisting of at least three proteins; IKK1/IKKa, IKK2/IKKb, and IKK3/IKKg. These enzymes phosphorylate IkB leading to its ubiquitination and degradation. Tumor necrosis factor (TNF) which is the best-studied activator binds to its receptor and recruits a protein called TNF receptor death domain (TRADD). TRADD binds to the TNF receptor-associated factor 2 (TRAF-2) that recruits NF-kB-inducible kinase (NIK). Both IKK1 and IKK2 have canonical sequences that can be phosphorylated by the MAP kinase NIK/MEKK1 and both kinases can independently phosphorylate IkBa or IkBb. TRAF-2 also interacts with A20, a zinc finger protein whose expression is induced by agents that activate NF-kB. A20 functions to block TRAF2-mediated NF-kB activation. A20 also inhibits TNF and IL-1 induced activation of NF-kB suggesting that it may act as a general inhibitor of NF-kB activation.

Members (21):
Chuk, Fadd, Ikbkb, Ikbkg, Il1a, Il1r1, Irak1, Map3k1, Map3k14, Map3k7, Myd88, Nfkb1, Nfkbia, Rela, Ripk1, Tnf, Tnfaip3, Tnfrsf1a, Tnfrsf1b, Tradd, Traf6
